Organism: Sus scrofa
Source: Gene Ontology annotations
Aspect: biological process
Evidence codes: IBA biological aspect of ancestor; IEA electronic annotation

Genes annotated directly (2):
- TMEFF1 (transmembrane protein with EGF like and two follistatin like domains 1): involved in, IBA; IEA
- TRIM26 (tripartite motif containing 26): involved in, IEA; IBA

Genes annotated directly: involved in, IBA (6):
- LOC100519082 (interferon-induced transmembrane protein 1)
- LOC102161418 (uncharacterized LOC102161418)
- IFITM1 (interferon-induced transmembrane protein 1)
- LOC100626247 (interferon-induced transmembrane protein 1-like)
- A0A5G2QA15
- LOC100154127

Genes annotated directly: involved in, IEA (9):
- TRIM11 (tripartite motif containing 11)
- LRRC15 (leucine rich repeat containing 15)
- PTX3 (pentraxin 3)
- APCS (amyloid P component, serum)
- MID2 (midline 2)
- TRIM25 (tripartite motif containing 25)
- TRIM10 (tripartite motif containing 10)
- TRIM17 (tripartite motif containing 17)
- TRIM59 (tripartite motif containing 59)

GO term: host-mediated suppression of symbiont invasion
A process in which a host inhibits or disrupts the entry of a symbiont into a host cell.
Identifier: GO:0046597
Synonyms: blocking of symbiont entry into host cell; negative regulation of viral penetration into host cell; prevention of symbiont entry into host cell
Parent terms: is a innate immune response; is a host-mediated perturbation of symbiont process
